# UPP2-IT1

Organism: Homo sapiens
Source: Enrichr library lncHUB lncRNA Co-Expression
Set type: genes whose expression correlates most with the named gene across public RNA-seq samples
Resource: https://amp.pharm.mssm.edu/lnchub/

Genes (100):
A1CF, ABCB11, ABCC6, ACMSD, ACOT12, ADH1A, AGXT, ALDOB, AMDHD1, APOA5, APOB, APOC3, ARG1, BHMT, BPY2, BPY2B, BPY2C, C6, CDO1, CLDN14, CPB2, CPN2, CYP3A43, CYP3A7, CYP3A7-CYP3A51P,
CYP4A11, CYP4A22, CYP4F2, CYP8B1, DAO, DMGDH, DPYS, EHHADH, ETNK2, F12, F13B, F9, FBP1, FMO4, G6PC1, GLS2, GLT1D1, GYS2, HAO1, HGD, HPD, HSD17B13, HSD17B6, INHBC, INSIG1,
KLF15, KNG1, LEPR, MAT1A, MIP, MST1, MTARC2, MTHFS, NR1I3, OTC, PAH, PCK2, PFKFB1, PHYH, PIPOX, PKLR, PLG, PLGLB1, PLGLB2, PROZ, PXMP2, RBP4, RDH16, RIDA, SARDH,
SCP2, SDS, SERPINC1, SHMT1, SLC10A1, SLC22A1, SLC22A25, SLC25A15, SLC25A2, SLC25A20, SLC27A2, SLC27A5, SLC2A2, SLC38A3, SLC38A4, SLCO1B1, SPRYD4, SRD5A2, ST20-MTHFS, TDO2, TFR2, TLCD4, UGT2B10, UPB1, UPP2
